Organism: Homo sapiens
Source: Harmonizome dataset NURSA Protein Complexes
Set type: protein complex
Association: protein-protein complex associations by identification of protein in complex recovered using IP-MS
Measurement: protein complex by immuno-precipitation followed by mass spectrometry

Genes (73):
HSP90AB1, YBX1, EFCAB7, HSPA1B, LIMCH1, ACTG1, TUBB2A, PACS1, PARN, PIKFYVE, EEF1A2, HAS1, HSPA9, TUBG2, LGALS3, RPL11, HSP90AA1, TUBB, EEF1A1, TNN, FAM218A, CCP110, TUBB4B, FIG4, DCD,
MYL6, TPM4, POC5, EIF3C, VAC14, TUBGCP2, ACTG2, WDR37, HNRNPR, HSPA2, PDHX, DNAH5, GNGT1, HSPA6, EPRS1, PCMT1, CLTC, NAB2, EXOC7, FHL3, H4C1, RAD51, HSPA1L, HSPA8, HNRNPCL1,
TUBA3E, TUBA1C, PCBP1, HSPB1, LOC100130283, MYH9, VIM, UBQLN1, NEDD1, RPN1, MYH14, HSPA5, TUBGCP3, TBC1D5, IQCE, DES, DDB1, CETN3, PRPH, SDR9C7, TUBB6, SPACA7, DARS1

Set: BL1297 (IRS1)
